# X-linked myotubular myopathy

Organism: Homo sapiens
Source: GenCC gene-disease validity submissions

Genes (1):
- MTM1 (myotubularin 1): definitive (x-linked, Ambry Genetics); definitive (x-linked, ClinGen) PMID:8640223 PMID:12391329; moderate (x-linked, Genomics England PanelApp); strong (x-linked, Labcorp Genetics (formerly Invitae)) PMID:9305655 PMID:10063835; 5 more

Identifier: MONDO:0010683
